Organism: Drosophila melanogaster
Source: FlyBase gene groups

Members (2):
- mei-W68 (meiotic W68)
- Top2 (Topoisomerase 2)

Gene group: Dna topoisomerases type ii (TOPII)
Identifier: FBgg0001555
Parent terms: subgroup of Dna topoisomerases (TOP)
